mmu-miR-7242-3p
Mus musculus, DIANA-TarBase v9

Targets supported by HITS-CLIP (3):
- Ap3d1 (adaptor-related protein complex 3, delta 1 subunit)
- Rrm2 (ribonucleotide reductase M2)
- Chaf1a (chromatin assembly factor 1, subunit A)
